positive regulation of cell motility (GO:2000147)
Mus musculus, miEAA, GO Annotations indirect mature

microRNAs (12):
- mmu-miR-3070-3p
- mmu-miR-3473d
- mmu-miR-342-3p
- mmu-miR-186-5p
- mmu-miR-694
- mmu-miR-674-5p
- mmu-miR-326-3p
- mmu-miR-541-5p
- mmu-miR-330-5p
- mmu-miR-202-3p
- mmu-miR-3070-2-3p
- mmu-miR-324-3p
